Organism: Homo sapiens
Source: Probes & Drugs

Targets (6):
- GABRA1 (gamma-aminobutyric acid type A receptor subunit alpha1): biochemical pActivity 5.96
- GABRA2 (gamma-aminobutyric acid type A receptor subunit alpha2): biochemical pActivity 6.3
- GABRA3 (gamma-aminobutyric acid type A receptor subunit alpha3): biochemical pActivity 6.31
- GABRA5 (gamma-aminobutyric acid type A receptor subunit alpha5): allosteric modulator, modulator; biochemical pActivity 8.33
- GABRB3 (gamma-aminobutyric acid type A receptor subunit beta3): biochemical pActivity 8.36
- GABRG2 (gamma-aminobutyric acid type A receptor subunit gamma2): biochemical pActivity 8.36

Compound: BASMISANIL
